Disease: brachial plexus neuritis
Species: Xenopus tropicalis
Database: Alliance of Genome Resources disease annotations
Description: A brachial plexus neuropathy that affects the chest, shoulder, arm and hand.
Identifier: DOID:3689
Synonyms: amyotrophic neuralgia; amyotrophic neuralgias; Brachial Neuralgia; brachial neuralgias; Brachial Neuritis; Cervico Brachial Neuralgia
Parent terms: is a neuritis; is a syndrome; is a brachial plexus neuropathy
Evidence codes: IEA electronic annotation

Associated genes (1):
- septin9 (septin 9): implicated via orthology, IEA based on SEPTIN9 (Hsa)
